Set: Smith-Lemli-Opitz syndrome type 1
Species: Homo sapiens
Database: Enrichr library Rare Diseases GeneRIF ARCHS4 Predictions
Set type: genes associated with a disease
Resource: https://www.ncbi.nlm.nih.gov/gene/about-generif

Genes (200):
ACO1, MFAP2, IRS1, S100A16, CCT7, SEPTIN11, MAGED2, SLC25A5, PSMB4, SLC12A8, KDELR3, RNASEH2A, CCT8, TMEM14C, NXN, MAGED1, UBE2T, MYH10, DUSP14, CD276, SEC13, SLIT2, RRAS2, RAI14, PDIA5,
CCT3, PRDX2, BIRC5, PSMA1, SC5D, COX6A1, PDHA1, EBP, PSMD11, ENAH, CSRP2, SEPTIN10, PPIC, PRDX3, ACTG1, PSMA3, WWC2, CCNB1, PLOD2, KDELR1, LDLR, FDPS, ERG28, ACAT2, TMEM97,
REXO2, TMTC3, CCT6A, PYCR1, COPS6, IDI1, SNRPC, LAMB1, WNT5A, ZDHHC9, PRXL2A, CREB3L1, FERMT2, CDH2, ARSL, SNX7, MRPL14, TSPAN6, LRRC8A, MDK, SERPINH1, TFG, LAMC1, STRAP, DAG1,
MGST1, NSDHL, G6PC3, HMGB3, FSTL1, RCN1, PPIB, NME1, CCT5, TOMM5, HACD3, OSTC, LSM12, CALU, PNPLA3, PRDX1, RPN2, DRG1, HMGCS1, KDELR2, KPNA2, SNRPD2, ATP5F1B, EXT1, COL4A5,
TSKU, C1orf198, GGH, CLMP, KIRREL1, PSMB1, TAX1BP3, TPI1, ARPC1A, RHBDF1, PSMB6, S100A13, PDIA6, CTTN, UQCRC1, PVR, PRDX4, LOXL2, TMEM41B, VDAC2, AHCY, GPX8, EIF2S1, YIF1A, COL12A1,
TNFRSF12A, LDHB, CDC25C, FDFT1, SCD, MPZL1, SQLE, BZW1, TM7SF2, ADH5, FADS1, IDH1, P3H2, PARVA, MSMO1, TEAD1, PLS3, ILF2, MTCH2, TUBG1, LSS, EIF2S3, SMARCA1, VASN, PSAT1,
PGM3, TMEM47, COA4, FKBP10, COL5A1, ERGIC3, TEAD3, GPC6, SLC25A1, BEX3, PDIA4, FKBP9, SLC39A7, MORF4L2, CNN3, COL5A2, PSMB5, RHOBTB3, TMEM98, PSMB7, TUBB, CYP51A1, MYL6, PRDX6, VPS25,
FAM114A1, MVD, PTPRK, ECHS1, RARS1, AK4, TCEAL9, PXDN, NUTF2, ELOVL6, DSTN, EIF3I, H2AZ1, EHD2, FLRT3, AJUBA, LRRC42, MYO1B, RAN, PTGFRN, CTNNA1, ACLY, PLOD1, HMGCR, CKAP4
